Organism: Homo sapiens
Source: Harmonizome dataset GO Biological Process Annotations 2015
Set type: biological process

Genes (92):
- BCAR1 (BCAR1 scaffold protein, Cas family member)
- BCL10 (BCL10 immune signaling adaptor)
- BMX (BMX non-receptor tyrosine kinase)
- BTK (Bruton tyrosine kinase)
- BTN3A1 (butyrophilin subfamily 3 member A1)
- CACNB3 (calcium voltage-gated channel auxiliary subunit beta 3)
- CACNB4 (calcium voltage-gated channel auxiliary subunit beta 4)
- CARD11 (caspase recruitment domain family member 11)
- CARMIL2 (capping protein regulator and myosin 1 linker 2)
- CD247 (CD247 molecule)
- CD28 (CD28 molecule)
- CD3D (CD3 delta subunit of T-cell receptor complex)
- CD3E (CD3 epsilon subunit of T-cell receptor complex)
- CD3G (CD3 gamma subunit of T-cell receptor complex)
- CD4 (CD4 molecule)
- CHUK (component of inhibitor of nuclear factor kappa B kinase complex)
- CSK (C-terminal Src kinase)
- ENAH (ENAH actin regulator)
- FOXP3 (forkhead box P3)
- FYB1 (FYN binding protein 1)
- FYN (FYN proto-oncogene, Src family tyrosine kinase)
- GATA3 (GATA binding protein 3)
- GRAP2 (GRB2 related adaptor protein 2)
- HLA-DPA1 (major histocompatibility complex, class II, DP alpha 1)
- HLA-DPB1 (major histocompatibility complex, class II, DP beta 1)
- HLA-DQA2 (major histocompatibility complex, class II, DQ alpha 2)
- HLA-DQB1 (major histocompatibility complex, class II, DQ beta 1)
- HLA-DQB2 (major histocompatibility complex, class II, DQ beta 2)
- HLA-DRA (major histocompatibility complex, class II, DR alpha)
- HLA-DRB1 (major histocompatibility complex, class II, DR beta 1)
- HLA-DRB3 (major histocompatibility complex, class II, DR beta 3)
- HLA-DRB4 (major histocompatibility complex, class II, DR beta 4)
- HLA-DRB5 (major histocompatibility complex, class II, DR beta 5)
- IKBKB (inhibitor of nuclear factor kappa B kinase subunit beta)
- IKBKG (inhibitor of nuclear factor kappa B kinase regulatory subunit gamma)
- INPP5D (inositol polyphosphate-5-phosphatase D)
- ITK (IL2 inducible T cell kinase)
- LAT (linker for activation of T cells)
- LCK (LCK proto-oncogene, Src family tyrosine kinase)
- LCP2 (lymphocyte cytosolic protein 2)
- LIME1 (Lck interacting transmembrane adaptor 1)
- MALT1 (MALT1 paracaspase)
- MAP3K7 (mitogen-activated protein kinase kinase kinase 7)
- MAPK1 (mitogen-activated protein kinase 1)
- NCK1 (NCK adaptor protein 1)
- NFKB1 (nuclear factor kappa B subunit 1)
- NFKBIA (NFKB inhibitor alpha)
- PAG1 (phosphoprotein membrane anchor with glycosphingolipid microdomains 1)
- PAK1 (p21 (RAC1) activated kinase 1)
- PAK2 (p21 (RAC1) activated kinase 2)
- PAK3 (p21 (RAC1) activated kinase 3)
- PDE4B (phosphodiesterase 4B)
- PDE4D (phosphodiesterase 4D)
- PDPK1 (3-phosphoinositide dependent protein kinase 1)
- PIK3CA (phosphatidylinositol-4,5-bisphosphate 3-kinase catalytic subunit alpha)
- PIK3CB (phosphatidylinositol-4,5-bisphosphate 3-kinase catalytic subunit beta)
- PIK3CD (phosphatidylinositol-4,5-bisphosphate 3-kinase catalytic subunit delta)
- PIK3R1 (phosphoinositide-3-kinase regulatory subunit 1)
- PIK3R2 (phosphoinositide-3-kinase regulatory subunit 2)
- PLCG1 (phospholipase C gamma 1)
- PLCG2 (phospholipase C gamma 2)
- PRKCQ (protein kinase C theta)
- PRKD2 (protein kinase D2)
- PSEN1 (presenilin 1)
- PSEN2 (presenilin 2)
- PTEN (phosphatase and tensin homolog)
- PTPRC (protein tyrosine phosphatase receptor type C)
- RBCK1 (RANBP2-type and C3HC4-type zinc finger containing 1)
- RELA (RELA proto-oncogene, NF-kB subunit)
- RFTN1 (raftlin, lipid raft linker 1)
- RIPK2 (receptor interacting serine/threonine kinase 2)
- RNF31 (ring finger protein 31)
- RPS27A (ribosomal protein S27a)
- SKAP1 (src kinase associated phosphoprotein 1)
- STK11 (serine/threonine kinase 11)
- STOML2 (stomatin like 2)
- TAB2 (TGF-beta activated kinase 1 (MAP3K7) binding protein 2)
- TEC (tec protein tyrosine kinase)
- THEMIS (thymocyte selection associated)
- THEMIS2 (thymocyte selection associated family member 2)
- THY1 (Thy-1 cell surface antigen)
- TNFRSF21 (TNF receptor superfamily member 21)
- TRAF6 (TNF receptor associated factor 6)
- TRAT1 (T cell receptor associated transmembrane adaptor 1)
- TXK (TXK tyrosine kinase)
- UBA52 (ubiquitin A-52 residue ribosomal protein fusion product 1)
- UBB (ubiquitin B)
- UBC (ubiquitin C)
- UBE2N (ubiquitin conjugating enzyme E2 N)
- VASP (vasodilator stimulated phosphoprotein)
- WAS (WASP actin nucleation promoting factor)
- ZAP70 (zeta chain of T cell receptor associated protein kinase 70)

Gene list: t cell receptor signaling pathway
A series of molecular signals initiated by the cross-linking of an antigen receptor on a T cell. (Gene Ontology, GO_0050852)
Link: http://amigo.geneontology.org/amigo/term/GO:0050852
